Organism: Rattus norvegicus
Source: Gene Ontology annotations
Aspect: molecular function
Evidence codes: IBA biological aspect of ancestor; IDA direct assay; IEA electronic annotation; ISO sequence orthology

Genes annotated directly (4):
- Tpi1: enables, IDA PMID:1834654; IEA; IBA; ISO
- Tpi1l2: enables, IEA; IBA
- LOC246267 (resection-induced TPI (rs11)): enables, IEA
- Tpi1l1: enables, IEA

GO term: triose-phosphate isomerase activity
Catalysis of the reaction: D-glyceraldehyde 3-phosphate = dihydroxyacetone phosphate.
Identifier: GO:0004807
Parent terms: is a intramolecular oxidoreductase activity, interconverting aldoses and ketoses
